Transcription factor: ZSCAN9 (zinc finger and SCAN domain containing 9)
Species: Homo sapiens
Database: ChEA3 tissue library, retina
Content: genes co-expressed with the factor in samples of this tissue

Co-expressed genes (300):
WDR48, TSTD2, MEX3A, RBM8A, ZNF22, KIAA0408, CCDC112, DMTF1, TRIM24, H3-3A, STMN1, TMEM169, PDE7A, FNBP1L, ZBTB39, ZNF251, RBM4B, HNRNPDL, PCGF3, ZNF300, HNRNPA1L2, MTERF2, SUPT20H, HDAC2, MAPK8,
PTMA, VASH2, WDR19, NEK3, ARGLU1, ZNF84, EZH2, DHX9, TMEM218, ZNF512, CCNT2, PGBD1, SVBP, SMARCAD1, ANAPC4, TRIM45, TTC14, DDX39B, NSUN6, UHRF2, TAF11, C2CD5, CCNA1, MTF2, VANGL2,
ZSCAN26, ZBTB26, ATAT1, CCDC14, FUBP1, TRA2A, CCT6A3P, PRPF39, NSD3, PBRM1, SUPT7L, GTF2IP1, MEAF6, PNISR, PTPRO, CLK1, HNRNPK, SRSF3, SESTD1, ZFP62, XPR1, SF3B1, KLHL23, NREP, RSRC2,
NBPF12, SFPQ, PCDHB15, CNOT6, CLK2, SEMA6C, TIA1, PURG, CRACD, FGFBP3, TCERG1, AADAT, KMT5B, HMGB1, PRP4K, WDCP, LRRN3, TMEM121B, ZNF3, PHC1, USPL1, RP4-635E18.9, DYNC1I2, GTF2IP4, MLLT10,
NAA16, C2orf68, TRIM71, ZNF202, NPR2, DTX4, HNRNPH1, PPIEL, RBM5, CCDC34, TMTC4, SRSF7, CYP2R1, RIMS3, PBX2, NASP, DACH1, RBM17, SRSF10, ZKSCAN7, HNRNPA1, UBTD2, YAE1, AGPAT4, ZFTA,
MARCKSL1, KIDINS220, MSANTD3-TMEFF1, POGZ, ZIC2, DCTN4, TARDBP, AGAP4, RP3-403A15.5, ZNF117, ADGRA3, ZNF195, DNALI1, TNKS, LDLRAD3, KDM1A, SETDB1, ZBTB5, CNR1, POLB, ATXN7L2, NFYA, HNRNPR, ZC3H11A, ZSWIM5,
NR2C1, SENP7, MAP3K7, CCNJ, GOLGA6L9, RBM6, AHSA2P, ZNF140, CPAP, U2SURP, GRIP1, MACROH2A2, ANKRD10, BCL7A, MACROH2A1, CAVIN4, TRMT13, AASDHPPT, HNRNPA0, SPIN1, CHD4, CUX2, SLC4A8, AGER, SOX2,
ING3, WASF1, SNAPC3, CNTRL, CNIH2, HNRNPA3, UBXN7, RNF144A, SNRPGP10, TET3, C9orf72, CELF1, PPWD1, SLC25A36, NWD2, SRSF11, LUC7L, IQCB1, SPAST, FNBP4, TUBA1A, CXXC4, WDR27, METTL3, BACH2,
ZBTB12, RBBP4, CEP170, FOXN4, CDC7, ARK2C, RNF38, ERV3-1, ZSCAN16, FAM117B, VPS45, TMEM178A, YPEL1, FBXO11, KLHL7, RBPJ, TFDP2, ZNF248, HNRNPU, STOX2, ZC2HC1A, FAM76B, SMARCD1, TMSB15A, DHX15,
CEP15, SLC7A3, GREB1, LMNB1, E2F5, ZNF322, RP11-616K6.1, NKTR, ANKRD49, ZBED5, MSH5-SAPCD1, PAX6, MTERF4, NVL, TMTC2, PUM2, BUD13, ZNF318, NAALAD2, MLLT11, CALM2, NHLH1, CCT6A2P, SRSF5, EPC2,
TOX, UBXN2B, CSRNP2, CPSF7, AGAP6, CXCR4, MASP2, ZNF738, ZNF664, C14orf39, PNN, ADGRL2, SREK1, ZSCAN12, DCP1A, EIF4G2, JAKMIP2, SORCS1, MBTD1, CACNG4, LUC7L3, UPF3A, ZIC5, SLC16A9, TCAF1,
ZNF711, CBX3, EIF4A2, NKAIN1, SEZ6L, RBM25, AIF1L, CD200, RPL22, NES, THUMPD2, STRIP1, SEMA6A, MRPS31, NAA40, SECISBP2, ZNF662, SIRT1, SMARCA5, LMBR1L, SLC25A27, NUDT11, LYSMD1, YTHDC1, LRRC55
